ZNF10 (zinc finger protein 10)
Homo sapiens, ChEA3 tissue library, retina

Content: genes co-expressed with the factor in samples of this tissue

Co-expressed genes (300):
ZNF502, THAP9, AASDH, PDIK1L, FAM184A, CASD1, TOP2B, MATR3, ANKRD46, OSGEPL1, LZTFL1, ZNF189, ZNF197, CRBN, WDR35, CCNT2, KMT5B, RSBN1, ELMOD2, IQCB1, ZNF879, FZD3, ZSCAN26, LAMTOR3, ZNF518A,
TMEM170B, USPL1, MATCAP2, ZNF22, ZBED8, MAPK8, ZNF354C, EPM2A, EPM2AIP1, C9orf72, TADA1, ZKSCAN7, ZNF214, ZNF84, ZNF454, KDM3B, RMND5A, REPS1, PURG, RNF144A, ZNF138, EPC2, STOX2, SATB1, C2CD5,
DCLK2, GPM6A, TSTD2, SF3B1, ZMYM2, DCLK1, MIOS, ZBTB10, MACO1, C1QTNF3-AMACR, PPP4R3B, RFX3, ACVR2A, GPBP1, RCOR3, HSF2, ZNF510, YTHDC1, CEP15, KIDINS220, RNF146, ZFP37, PPM1L, MSANTD4, EFCAB7,
ZFP2, ATXN7L3B, RP11-213G2.3, ZNF512, AC125232.1, TRIM24, ZNF322, RNF38, PPIEL, CREB1, ZNF572, B3GALNT1, ZFP62, GTF2I, AGO4, ATP8A1, ZBTB26, SP4, SENP7, LCA5, GLCCI1, ZBTB18, SECISBP2, MIER3, ZBED8L,
MAP4K3, PHF10, RBBP4, CYP7B1, ARMC8, CXXC4, CYP2C8, SPAST, CCDC191, RCHY1, KIAA1958, ZNF596, KLHL7, ZNF140, NRCAM, TMEM168, TTC32, TTLL7, GDAP1, COA5, ZBTB41, ZNF662, SAMTOR, RP4-777O23.3, STRBP,
NR2C1, CLASP2, SSBP2, REV1, HFM1, BHLHE22, PGAP1, WDR48, ZDHHC17, TRMT13, PAN3, NR2E1, LZIC, P2RY1, ZBED5, MARK1, TNKS, CARF, AF186192.5, DOP1A, CDH12P2, MEIS1, N4BP2, WDCP, SMARCA5,
FAM161A, METTL14, CNTRL, EML1, GKAP1, NR2C2, MED7, DACH1, EPB41L5, SRPK2, SLC16A9, ZNF608, DPY19L2, C14orf39, CSTF2T, CAND1, RSBN1L, NAALAD2, ADGRB3, MINDY3, SMARCAD1, PRKRA, SCRN3, BEND5, RASA4CP,
BCLAF1, DCAF17, UBXN7, FBXO3, TRIM33, KBTBD2, PCDHA3, OGA, KBTBD6, USP47, PRKAR2B, TRAM1L1, MTERF2, CNOT7, CAMSAP2, TTC21B, KIAA0408, AASDHPPT, PMS1, AKT3, ARL14EP, PCM1, GTF2IRD2B, STXBP5L, MLLT10,
PTBP2, SRSF12, YAE1, ZMYM5, NAA16, TXNDC16, SMIM13, RP3-403A15.5, ELF2, EPB41, CSRNP3, AGK, GNPDA2, ADGRL2, TRIM36, CREBZF, GRIA2, AKAP7, ZFYVE16, ATF2, AP4B1, USP42, PPM1A, RP4-635E18.9, EIF4A2,
NSD3, KDM5B, INPP5F, CCDC39, MFSD8, MTF2, RLF, ZNF25, SLC25A27, H3-3A, PTPRO, PEX1, LONRF1, CH17-64J14.4, ZNF678, TRAPPC11, MARCHF8, ZBTB44, JMY, ID4, TMTC4, RUFY3, ANKRD49, PLCH1, DMTF1,
MARCHF6, LSM11, ZNF33B, PHIP, TIA1, CLK1, FRMD4B, ZNF12, SOX2, MSL2, TRIB2, CCDC181, ZNF248, CPSF6, AFTPH, PNISR, DHX36, CNOT6, ZNF721, SLAIN1, TRAPPC13, SLC25A36, CETN3, KLHL23, STAU2,
OLFM3, RBM12B, ARL5B, MICU3, PLEKHA8, ZXDC, PRKACB, PUM2, ZSCAN9, KLHL28, U2SURP, ZSCAN12, PTPRD, ICA1L, RPL21P54, RP11-562I5.1, CGGBP1, MAB21L1, ZHX1, DDHD2, EXD2, AUH, HEATR5B, RP11-213G2.5, TRIM9
